Gene list: TG(18:0/20:3n6/20:4(8Z,11Z,14Z,17Z))
Species: Homo sapiens
Database: Harmonizome dataset HMDB Metabolites of Enzymes
Link: http://www.hmdb.ca/metabolites/HMDB45176
Set type: metabolite
Association: protein-metabolite associations by manual literature curation
Measurement: association by literature curation

Genes (34):
CES1, DGAT1, APOE, LIPF, APOB, CD36, MOGAT3, PNPLA3, SLC27A1, MGLL, LIPG, PNLIPRP2, CPT1B, MOGAT1, APOA5, DGAT2, PNLIP, CPT2, APOC3, PNLIPRP1, CEL, MOGAT2, APOA1, LIPC, PLB1,
APOA4, CETP, PNPLA4, MTTP, P4HB, LIPA, LIPE, CPT1A, LPL
